# cholesteatoma of middle ear

Organism: Danio rerio
Source: Alliance of Genome Resources disease annotations
Evidence codes: IEA electronic annotation

A mass of KERATIN-producing squamous EPITHELIUM that resembles an inverted (suck-in) bag of skin in the MIDDLE EAR. It arises from the eardrum (TYMPANIC MEMBRANE) and grows into the MIDDLE EAR causing erosion of EAR OSSICLES and MASTOID that contains the INNER EAR.

Associated genes (16):
- mmp9 (matrix metallopeptidase 9): marker via orthology, IEA based on MMP9 (Hsa)
- il6 (interleukin 6 (interferon, beta 2)): marker via orthology, IEA based on IL6 (Hsa)
- hif1aa (hypoxia inducible factor 1 subunit alpha a): marker via orthology, IEA based on HIF1A (Hsa)
- mmp2 (matrix metallopeptidase 2): marker via orthology, IEA based on MMP2 (Hsa)
- icam3 (intercellular adhesion molecule 3): marker via orthology, IEA based on ICAM1 (Hsa)
- rela (RELA proto-oncogene, NF-kB subunit a): marker via orthology, IEA based on RELA (Hsa)
- vegfab (vascular endothelial growth factor Ab): marker via orthology, IEA based on VEGFA (Hsa)
- vegfaa (vascular endothelial growth factor Aa): marker via orthology, IEA based on VEGFA (Hsa)
- tlr2 (toll-like receptor 2): marker via orthology, IEA based on TLR2 (Hsa)
- cdkn1a (cyclin dependent kinase inhibitor 1A): marker via orthology, IEA based on CDKN1A (Hsa)
- fgf2 (fibroblast growth factor 2): marker via orthology, IEA based on FGF2 (Hsa)
- tlr4ba (toll-like receptor 4b, duplicate a): marker via orthology, IEA based on TLR4 (Hsa)
- tnfb (tumor necrosis factor b (TNF superfamily, member 2)): marker via orthology, IEA based on TNF (Hsa)
- hif1ab (hypoxia inducible factor 1 subunit alpha b): marker via orthology, IEA based on HIF1A (Hsa)
- tp53 (tumor protein p53): marker via orthology, IEA based on TP53 (Hsa)
- tnfa (tumor necrosis factor a (TNF superfamily, member 2)): marker via orthology, IEA based on TNF (Hsa)

Identifier: DOID:10964
Synonyms: aural cholesteatoma; aural cholesteatomas; cholesteatoma of middle ear and/or mastoid; cholesteatoma of middle ear and mastoid; cholesteatoma of the middle ear; epidermosis of ear
Parent terms: is a middle ear disease; is a cholesteatoma
